MP_INCREASED_PHOSPHATE_LEVEL
Mus musculus, MSigDB 2026.2.Mm, Mammalian Phenotype Ontology

increase in the concentration of phosphate (salt or ester of phosphoric acid) in the body

Exact source: MP:0014545

Members (181):
Cul3, Plekhg2, Eepd1, Znhit1, Alg11, Cln8, Casr, Kl, Hspb8, Tmem86b, Pm20d1, Ndufs1, Adcy1, Ncs1, Wwp1, Gstz1, Slc4a1, Irf3, Zfp593, Abcb4, Osbpl6, Pls3, Cpt2, Ociad1, Dnajb14,
Nae1, Slc38a11, Txnip, Dtnbp1, Gna11, Tmem174, Zfp831, Adipor1, Ipo7, Apmap, Pja1, Ttc39a, Rrm2, Ankib1, Kcnj15, Gpd1, Ppox, Arhgap26, Fads1, Pou2af3, 1700008P02Rik, Nmrk2, Il2ra, Tm9sf3, Rpl38,
Camsap1, Bmpr1b, Smarca2, Ap3s2, Spatc1, Mapkbp1, Fam168a, Pik3c2a, Ptms, Slc9b2, Rnf168, Tlk1, Lmna, Ofcc1, Chchd10, Stim1, Gstm6, Ngfr, Igsf9, Dynlrb2, Padi1, Ncapd3, Slc6a6, Trex1, Lurap1,
Tmem72, Dct, Tbc1d2, Ms4a4d, Hgsnat, Stard9, Ascc3, Cast, Lrrk1, Slc39a8, Ndrg1, Nisch, Wwox, Rrm2b, Pgs1, Mysm1, Mtarc1, B2m, Pcdh9, Tbl1xr1, Phospho1, Zbtb44, Colec10, Samd9l, Irx6,
Elmod1, Rnf214, Cox19, Daam2, Smoc2, Zbtb43, Mtss2, Lrrc3, Odf1, Ptpdc1, Sec61a2, Gcm2, Pitx3, Smim8, Ube2i, Sfrp1, Fgf23, Krt32, Bag2, Fcrl2, Prkdc, Enpp4, Arrb2, Abca2, Bscl2,
Ilk, Ccnd2, Rsad2, Unc13c, Klk5, Naa35, Gigyf2, Rap1gap2, Pdzd8, Heph, Iqce, Cisd2, Myof, Leprotl1, Itch, Galnt3, Tpp1, Erc1, Capn10, Nptn, Lpp, Lepr, Hddc2, Gopc, Sptbn2,
Asb15, Mme, Npr3, Ecpas, Tnfrsf11b, Gpr22, Fbxw15, Pde6a, Cdc123, Comt, Sun1, Csnk1g2, Iigp1c, Dbn1, Atp8b1, 2700054A10Rik, Trmt10b, Zc3h12a, Pus1, Lamp1, Gnas, Alg9, Ddx39a, Hecw1, Cmpk2,
Diaph2, Tfap2b, Emd, Col4a5, Mcf2l, Atp5mk
